Transcription factor: STP4 (Stp4p)
Species: Saccharomyces cerevisiae
Database: TFLink, small- and large-scale evidence

Targets (134):
AIM19, AIM45, ARE2, ARP9, ATG22, ATG33, ATG34, ATG36, ATG5, ATP5, BAT2, BGL2, BNA5, BNR1, BRE4, BUD19, BXI1, CAF130, CDC5, CIT1, CKS1, CLN3, COQ10, CRP1, CWC15,
DAP1, DAT1, DEF1, DML1, DRN1, DSN1, DUR3, DXO1, DYS1, ECM3, ELP4, FRE3, FRE5, FRK1, FRT1, GAD1, GAL11, GAT2, GET3, GIS3, GIS4, GLK1, GON7, GZF3, HAP1,
HIR2, HPF1, HSP30, HST2, HXT2, IPI3, ISF1, ISY1, IZH2, IZH4, KRE6, KTR2, LNP1, MCP1, MGR2, MPD1, MRX12, MSC6, MSS1, NAT1, NDD1, NDE1, NDI1, NNF1, NOP2,
NRG1, ORM2, PET8, PEX18, PFK27, PMP3, POL31, POR1, POT1, PST1, PTK1, PUN1, RAD23, RBD2, ROX1, RPN4, RPS20, RSM18, SAM4, SAR1, SCT1, SFK1, SKI2, SMB1, SPI1,
STP3, SWI1, TAF6, TIM44, TIP41, TPO2, TPO4, TSL1, TY1B-A, TY1B-BR, TY1B-DR6, TY1B-MR2, TY1B-PL, TY2B-OR2, TY5A, UFE1, UGA2, VAC17, VBA3, VHR2, VMA11, WHI2, YCK1, YCK2, YCK3,
YDC1, YET3, YGP1, YOX1, YPK2, YPS1, YPS3, YRF1-2, YRO2
